Organism: Homo sapiens
Source: Orphanet rare diseases and associated genes

Associated genes (2):
- FLNA (filamin A): disease-causing germline mutation(s), PMID:23037936
- CLMP (CXADR like cell adhesion molecule): disease-causing germline mutation(s) (loss of function), PMID:22155368

Disease: Congenital short bowel syndrome
Congenital short bowel syndrome is a rare intestinal disorder of neonates of unknown etiology. Patients are born with a short small bowel (less than 75 cm in length) that compromises proper intestinal absorption and leads chronic diarrhea, vomiting and failure to thrive.
Identifier: ORPHA:2301
Parent terms: is a Non-syndromic intestinal malformation; is a Primary short bowel syndrome
